Kinase: BRAF (B-Raf proto-oncogene, serine/threonine kinase)
Species: Homo sapiens
Database: KEA3, STRING.bind library
Content: physical partners from STRING

Interacting proteins (104):
- A1BG-AS1 (A1BG antisense RNA 1)
- APBB1IP (amyloid beta precursor protein binding family B member 1 interacting protein)
- ARAF (A-Raf proto-oncogene, serine/threonine kinase)
- ARR3 (arrestin 3)
- ARRB1 (arrestin beta 1)
- ARRB2 (arrestin beta 2)
- BBOX1 (gamma-butyrobetaine hydroxylase 1)
- BDNF (brain derived neurotrophic factor)
- BIRC6 (baculoviral IAP repeat containing 6)
- CASK (calcium/calmodulin dependent serine protein kinase)
- CDC37 (cell division cycle 37, HSP90 cochaperone)
- CNKSR1 (connector enhancer of kinase suppressor of Ras 1)
- CNKSR2 (connector enhancer of kinase suppressor of Ras 2)
- CNKSR3 (CNKSR family member 3)
- CRK (CRK proto-oncogene, adaptor protein)
- CSK (C-terminal Src kinase)
- CSNK2A1 (casein kinase 2 alpha 1)
- CSNK2A2 (casein kinase 2 alpha 2)
- CSNK2A3 (casein kinase 2 alpha 3)
- CSNK2B (casein kinase 2 beta)
- DLG5 (discs large MAGUK scaffold protein 5)
- FGA (fibrinogen alpha chain)
- FGB (fibrinogen beta chain)
- FGG (fibrinogen gamma chain)
- FN1 (fibronectin 1)
- FRK (fyn related Src family tyrosine kinase)
- FYN (FYN proto-oncogene, Src family tyrosine kinase)
- GRID2IP (Grid2 interacting protein)
- HRAS (HRas proto-oncogene, GTPase)
- HSP90AB1 (heat shock protein 90 alpha family class B member 1)
- HSPA1A (heat shock protein family A (Hsp70) member 1A)
- HSPA5 (heat shock protein family A (Hsp70) member 5)
- HSPA8 (heat shock protein family A (Hsp70) member 8)
- HSPA9 (heat shock protein family A (Hsp70) member 9)
- IGDCC3 (immunoglobulin superfamily DCC subclass member 3)
- IPCEF1 (interaction protein for cytohesin exchange factors 1)
- IQGAP1 (IQ motif containing GTPase activating protein 1)
- IQGAP2 (IQ motif containing GTPase activating protein 2)
- IQGAP3 (IQ motif containing GTPase activating protein 3)
- ITGA2B (integrin subunit alpha 2b)
- ITGB3 (integrin subunit beta 3)
- JAK1 (Janus kinase 1)
- JAK2 (Janus kinase 2)
- JAK3 (Janus kinase 3)
- KIDINS220 (kinase D interacting substrate 220)
- KIF16B (kinesin family member 16B)
- KRAS (KRas proto-oncogene, GTPase)
- KSR1 (kinase suppressor of ras 1)
- KSR2 (kinase suppressor of ras 2)
- LAMTOR2 (late endosomal/lysosomal adaptor, MAPK and MTOR activator 2)
- LAMTOR3 (late endosomal/lysosomal adaptor, MAPK and MTOR activator 3)
- LNX1 (ligand of numb-protein X 1)
- MAGI3 (membrane associated guanylate kinase, WW and PDZ domain containing 3)
- MAP2K1 (mitogen-activated protein kinase kinase 1)
- MAP2K2 (mitogen-activated protein kinase kinase 2)
- MAP2K5 (mitogen-activated protein kinase kinase 5)
- MAP3K11 (mitogen-activated protein kinase kinase kinase 11)
- MAPK1 (mitogen-activated protein kinase 1)
- MAPK11 (mitogen-activated protein kinase 11)
- MAPK12 (mitogen-activated protein kinase 12)
- MAPK13 (mitogen-activated protein kinase 13)
- MAPK14 (mitogen-activated protein kinase 14)
- MAPK3 (mitogen-activated protein kinase 3)
- MAPK7 (mitogen-activated protein kinase 7)
- MARK2 (microtubule affinity regulating kinase 2)
- MARK3 (microtubule affinity regulating kinase 3)
- NGF (nerve growth factor)
- NRAS (NRAS proto-oncogene, GTPase)
- NTF3 (neurotrophin 3)
- NTF4 (neurotrophin 4)
- NTRK1 (neurotrophic receptor tyrosine kinase 1)
- PAQR3 (progestin and adipoQ receptor family member 3)
- PATJ (PATJ crumbs cell polarity complex component)
- PDZD2 (PDZ domain containing 2)
- PEBP1 (phosphatidylethanolamine binding protein 1)
- PLK1 (polo like kinase 1)
- PPP2CA (protein phosphatase 2 catalytic subunit alpha)
- PPP2CB (protein phosphatase 2 catalytic subunit beta)
- RAF1 (Raf-1 proto-oncogene, serine/threonine kinase)
- RAP1A (RAP1A, member of RAS oncogene family)
- RAP1B (RAP1B, member of RAS oncogene family)
- RIT1 (Ras like without CAAX 1)
- RIT2 (Ras like without CAAX 2)
- RRAS (RAS related)
- RRAS2 (RAS related 2)
- SAMD12 (sterile alpha motif domain containing 12)
- SFN (stratifin)
- SGK3 (serum/glucocorticoid regulated kinase family member 3)
- SHOC2 (SHOC2 leucine rich repeat scaffold protein)
- SPRY2 (sprouty RTK signaling antagonist 2)
- SRC (SRC proto-oncogene, non-receptor tyrosine kinase)
- SRMS (src-related kinase lacking C-terminal regulatory tyrosine and N-terminal myristylation sites)
- TLN1 (talin 1)
- TYK2 (tyrosine kinase 2)
- VCL (vinculin)
- VWF (von Willebrand factor)
- WDR83 (WD repeat domain 83)
- YES1 (YES proto-oncogene 1, Src family tyrosine kinase)
- YWHAB (tyrosine 3-monooxygenase/tryptophan 5-monooxygenase activation protein beta)
- YWHAE (tyrosine 3-monooxygenase/tryptophan 5-monooxygenase activation protein epsilon)
- YWHAG (tyrosine 3-monooxygenase/tryptophan 5-monooxygenase activation protein gamma)
- YWHAH (tyrosine 3-monooxygenase/tryptophan 5-monooxygenase activation protein eta)
- YWHAQ (tyrosine 3-monooxygenase/tryptophan 5-monooxygenase activation protein theta)
- YWHAZ (tyrosine 3-monooxygenase/tryptophan 5-monooxygenase activation protein zeta)
